# ATF2 (activating transcription factor 2)

Organism: Homo sapiens
Source: ChEA3 tissue library, innate immunity
Content: genes co-expressed with the factor in samples of this tissue

Co-expressed genes (300):
RSPRY1, CEP57, NHLRC2, ZNF451, UNC79, YTHDC2, ZSCAN29, RBAK, PDS5B, ANGEL2, BLTP1, MIGA1, ZBTB41, SMAD4, ZNF623, FMR1, PHF3, COPS2, FRS2, ZNF148, ZNF12, PANK3, LRRC40, LATS1, SHOC2,
TAF9B, TTBK2, STARD9, CAPN7, PTAR1, MIB1, ANKIB1, CCDC160, ROCK2, SOS1, SCAPER, ZNF286A, KLHL9, TIA1, HSPA13, CACNA2D2, WWC3, BRAF, RIMOC1, POLR2M, TMOD3, ARPP19, TUBE1, EXOC5, RSBN1,
BBX, BMPR2, DCTN4, PHIP, USP54, PCDHB16, UBN2, GOLGA4, TRIM23, CCP110, ZMYM4, SNRK, DDX6, SPAST, TTC33, YME1L1, TBL1XR1, ZC3H6, PCNX4, RO60, BRWD3, ZNF627, EBF1, ZNF827, SETD2,
JRKL, RAB3GAP2, CUL4B, SMARCA5, MFAP3, RALGAPB, DYRK1A, PPM1B, RLIM, RNF144A, ERBIN, PTPN4, GAN, LIN7C, SRGAP2C, BDP1, TUT4, OSBPL9, AZIN1, NR2C2, MTR, DCAF17, SBF2, VPS13D, CSNK1G3,
RNF38, ZNF638, CLASP1, TMEM106B, KLHL42, ZNF501, ZNF181, ZNF292, RB1CC1, CSDE1, CCDC82, ANKRD26, TTBK1, LSM11, ZBTB20, KIF27, FER, NKAPD1, IPMK, PCMTD1, SH3YL1, APC, LRRC37A16P, GARRE1, MTMR9,
AMER2, SCRN3, WDR48, NBAS, PRKAR1A, ACBD5, POU2F1, ZRANB1, TAOK1, MEIS1, DYNC1I2, EPB41L5, NEDD1, CHIC1, TMEM170A, HDIP1, MACF1, LTN1, DMTF1, APPBP2, PRKAB2, RNF180, SPIN1, CDKN1B, SUCO,
SECISBP2L, GLRA2, ZNF260, HACE1, PARG, NRAS, RAD17, CIPC, UBA6, ZNF770, AFF2, EFCAB7, PCMTD2, DPY19L4, HERC1, USP47, ELOVL5, PJA2, STAG2, FAM199X, ZNF254, BRD10, KLHL28, ZNF510, KMT2A,
CNTN5, USP9Y, TPR, GPBP1, TASOR, MAP3K9, RALGAPA1, ARHGAP5, FAM76B, APPL1, VEZT, PDCD4, MOB1B, AKAP9, ZNF250, CEP44, HIPK1, NF1, EPM2AIP1, ATP8A1, USP33, ATF7IP, OCRL, FAN1, SLMAP,
SLC17A8, WDR27, ZNF644, PIK3CA, ZNF160, KBTBD11, MYO9A, CEP290, TCF12, VPS13A, ARPP21, TNPO1, IBTK, NSD3, KMT2E, TAF1, CCDC136, FBN3, MARCHF6, POLI, STXBP5L, ZNF558, USP9X, CUL5, ZFP28,
CGGBP1, CWF19L2, FUT9, MIER3, RDX, USP34, DNAJB14, TCF20, CEP97, ZNF772, CLASP2, POGZ, OR2C3, ALG10B, MAP4K5, ATL1, PHC3, KATNAL1, GPR137C, AGO3, KIAA1143, ZNF470, EPS15, CPLANE1, C5orf24,
TMX4, ETNK2, CEP170, MED13, DZIP3, MIA3, MAPK8, PUM2, KIDINS220, RCBTB1, SEC23A, TMEM263, ZMYND11, RFC1, ZYG11B, ZNF253, DLGAP1, IREB2, FRMD3, OBI1, LANCL1, GSK3B, PDIK1L, ARID1B, EHBP1,
SCAMP1, CREBZF, TXNDC16, SMAD5, TMF1, UBXN7, RAB3GAP1, PRKCI, SLC30A9, MSANTD4, ANKRD13C, EPC2, ZNF154, STAM2, RNF169, PRKCE, ARID4B, TNKS2, PHF2, TNKS, TOP2B, SCN2A, DDHD2, RAB11FIP2, YEATS2
